Set: IVD
Species: Homo sapiens
Database: Harmonizome dataset Pathway Commons Protein-Protein Interactions
Description: isovaleryl-CoA dehydrogenase. Isovaleryl-CoA dehydrogenase (IVD) is a mitochondrial matrix enzyme that catalyzes the third step in leucine catabolism. The genetic deficiency of IVD results in an accumulation of isovaleric acid, which is toxic to the central nervous system and leads to isovaleric acidemia. Alternatively spliced transcript variants encoding different isoforms have been found for this gene. [provided by RefSeq, Apr 2009] (NCBI Entrez Gene Database, 3712)
Link: http://www.ncbi.nlm.nih.gov/gene/3712
Set type: interacting protein
Association: protein-protein associations from low-throughput or high-throughput protein-protein interaction data
Measurement: association by data aggregation

Genes (7):
- ETFA (electron transfer flavoprotein subunit alpha)
- SUMO2 (small ubiquitin like modifier 2)
- SUMO1 (small ubiquitin like modifier 1)
- ETFB (electron transfer flavoprotein subunit beta)
- UBC (ubiquitin C)
- NEDD8 (NEDD8 ubiquitin like modifier)
- TERF2 (telomeric repeat binding factor 2)
